# pharyngeal arch 4

Organism: Danio rerio
Source: FishEnrichr library Phenotype GeneRIF Predicted zscore
Set type: genes predicted for the term from their co-expression with genes already linked to it

Genes (85):
- ackr3b (atypical chemokine receptor 3b)
- ajuba (ajuba LIM protein)
- akt2 (AKT serine/threonine kinase 2)
- alcamb (activated leukocyte cell adhesion molecule b)
- amotl2a (angiomotin like 2a)
- angptl2b (angiopoietin like 2b)
- arf1 (ARF GTPase 1)
- bmp2a (bone morphogenetic protein 2a)
- boc (BOC cell adhesion associated, oncogene regulated)
- cdh2 (cadherin 2, type 1, N-cadherin (neuronal))
- cdon (cell adhesion associated, oncogene regulated)
- cdx4 (caudal type homeobox 4)
- cemip2 (cell migration inducing hyaluronidase 2)
- cnn2 (calponin 2)
- col18a1a (collagen type XVIII alpha 1 chain a)
- col1a1b (collagen, type I, alpha 1b)
- col4a5 (collagen type IV alpha 5 chain)
- col4a6 (collagen, type IV, alpha 6)
- cxcl12b (C-X-C motif chemokine ligand 12b)
- dlc (deltaC)
- dld (deltaD)
- dlx3b (distal-less homeobox 3b)
- dlx5a (distal-less homeobox 5a)
- dusp6 (dual specificity phosphatase 6)
- efnb2b (ephrin B2b)
- ephb4b (eph receptor B4b)
- ewsr1a (EWS RNA binding protein 1a)
- fbn3 (fibrillin 3)
- fgfr1a (fibroblast growth factor receptor 1a)
- fgfr2 (fibroblast growth factor receptor 2)
- foxc1a (forkhead box C1a)
- foxc1b (forkhead box C1b)
- foxi3a (forkhead box I3a)
- frem1b (Fras1 related extracellular matrix 1b)
- fzd2 (frizzled class receptor 2)
- fzd7a (frizzled class receptor 7a)
- gas6 (growth arrest specific 6)
- gli2a (GLI family zinc finger 2a)
- gli2b (GLI family zinc finger 2b)
- gpc4 (glypican 4)
- grhl1 (grainyhead like transcription factor 1)
- hapln1a (hyaluronan and proteoglycan link protein 1a)
- hes1 (hes family bHLH transcription factor 1)
- hoxc9a (homeobox C9a)
- hoxd4a (homeobox D4a)
- id1 (inhibitor of DNA binding 1, HLH protein)
- igf2bp1 (insulin like growth factor 2 mRNA binding protein 1)
- ism1 (isthmin 1)
- itga8 (integrin subunit alpha 8)
- jam3b (junctional adhesion molecule 3b)
- krt8 (keratin 8)
- lamb1a (laminin subunit beta 1a)
- lfng (LFNG O-fucosylpeptide 3-beta-N-acetylglucosaminyltransferase)
- mdka (midkine a)
- meox1 (mesenchyme homeobox 1)
- mmp14a (matrix metallopeptidase 14a (membrane-inserted))
- mmp2 (matrix metallopeptidase 2)
- naca (nascent polypeptide associated complex subunit alpha)
- net1 (neuroepithelial cell transforming 1)
- nog1 (noggin 1)
- notch3 (notch receptor 3)
- pard6gb (par-6 family cell polarity regulator gamma b)
- pax9 (paired box 9)
- pcdh18b (protocadherin 18b)
- pes1 (pescadillo ribosomal biogenesis factor 1)
- plod1a (procollagen-lysine, 2-oxoglutarate 5-dioxygenase 1a)
- rab11a (RAB11a, member RAS oncogene family)
- rhbg (Rh family B glycoprotein)
- rpl5a (ribosomal protein L5a)
- rps19 (ribosomal protein S19)
- serpinh1b (serpin peptidase inhibitor, clade H (heat shock protein 47), member 1b)
- smad1 (SMAD family member 1)
- smo (smoothened, frizzled class receptor)
- sox9a (SRY-box transcription factor 9a)
- sparc (secreted protein, acidic, cysteine-rich (osteonectin))
- sulf1 (sulfatase 1)
- tbx2b (T-box transcription factor 2b)
- tfap2a (transcription factor AP-2 alpha)
- tp63 (tumor protein p63)
- vclb (vinculin b)
- wls (Wnt ligand secretion mediator)
- wnt5b (wingless-type MMTV integration site family, member 5b)
- yap1 (Yes1 associated transcriptional regulator)
- ybx1 (Y box binding protein 1)
- znf503 (zinc finger protein 503)
